PMC3470785-NIHMS377161-supplement-14.pdf-101-PTK2 PTK2
Homo sapiens, Enrichr library Rummagene kinases

Study: PMC3470785
Set type: gene sets mined from supplementary tables of open-access papers
Resource: https://rummagene.com/

Genes (27):
AVP, BAIAP2, BMP8A, BMP8B, CASC3, CCL17, CCL22, CENPF, DLEC1, EVX1, FBLN1, FGFR1, FLNC, GP5, HLCS, HTR7, ID3, LNPEP, NAALADL1, NVL, PPP1R8, RBPMS, RNPS1, SNCA, TFR2,
TNFSF14, ZFX
